Calonectris leucomelas: curated Gene Ontology annotations
Source: UniProt-GOA
Evidence codes: ISS sequence or structural similarity

mitochondrial inner membrane (cellular component, GO:0005743)
- MT-CYB (Cytochrome b): located in, ISS
